Ketobemidone Action Pathway
Rattus norvegicus, SMPDB, Enrichment Map gene sets

Identifier: SMP0000690
Note: members projected from human orthologs

Genes (27):
- Cacnb1 (calcium voltage-gated channel auxiliary subunit beta 1)
- Atp1a1 (ATPase Na+/K+ transporting subunit alpha 1)
- Atp1b1 (ATPase Na+/K+ transporting subunit beta 1)
- Slc6a3 (solute carrier family 6 member 3)
- Atp1b2 (ATPase Na+/K+ transporting subunit beta 2)
- Slc6a2 (solute carrier family 6 member 2)
- Chrnb2 (cholinergic receptor nicotinic beta 2 subunit)
- Atp1a3 (ATPase Na+/K+ transporting subunit alpha 3)
- Atp1a2 (ATPase Na+/K+ transporting subunit alpha 2)
- Scn1b (sodium voltage-gated channel beta subunit 1)
- Kcnd2 (potassium voltage-gated channel subfamily D member 2)
- Drd1 (dopamine receptor D1)
- Fxyd2 (FXYD domain-containing ion transport regulator 2)
- Atp1b3 (ATPase Na+/K+ transporting subunit beta 3)
- Slc6a4 (solute carrier family 6 member 4)
- Grin1 (glutamate ionotropic receptor NMDA type subunit 1)
- Scn10a (sodium voltage-gated channel alpha subunit 10)
- Cacna2d2 (calcium voltage-gated channel auxiliary subunit alpha2delta 2)
- Atp1a4 (ATPase Na+/K+ transporting subunit alpha 4)
- Pcsk2 (proprotein convertase subtilisin/kexin type 2)
- Htr1a (5-hydroxytryptamine receptor 1A)
- Oprm1 (opioid receptor, mu 1)
- Grin2a (glutamate ionotropic receptor NMDA type subunit 2A)
- Adra1a (adrenoceptor alpha 1A)
- Pomc (proopiomelanocortin)
- Cacna1a (calcium voltage-gated channel subunit alpha1 A)
- Chrna4 (cholinergic receptor nicotinic alpha 4 subunit)
